GO term: multimerin complex
Species: Macaca mulatta
Database: Gene Ontology annotations
Description: Glycoprotein complex of the C1q/TNF superfamily involved in cell adhesion. A homotrimer that will combine to form supramolecular Multimerin structures.
Identifier: GO:1990972
Parent terms: is a protein complex involved in cell-matrix adhesion; is a extracellular protein-containing complex; part of elastic fiber
Aspect: cellular component
Evidence codes: IEA electronic annotation

Genes annotated directly (1):
- MMRN1 (multimerin 1): part of, IEA
